Gene set: GOBP_NEGATIVE_REGULATION_OF_IRON_ION_TRANSPORT
Species: Mus musculus
Database: MSigDB 2026.2.Mm, GO biological process
Description: negative regulation of iron ion transport
Exact source: GO:0034757

Members (9):
- Nos1 (nitric oxide synthase 1, neuronal)
- Iscu (iron-sulfur cluster assembly enzyme)
- Atp7a (ATPase, copper transporting, alpha polypeptide)
- Hsd3b3 (hydroxy-delta-5-steroid dehydrogenase, 3 beta- and steroid delta-isomerase 3)
- Hsd3b2 (hydroxy-delta-5-steroid dehydrogenase, 3 beta- and steroid delta-isomerase 2)
- Hamp (hepcidin antimicrobial peptide)
- Hamp2 (hepcidin antimicrobial peptide 2)
- Hsd3b6 (hydroxy-delta-5-steroid dehydrogenase, 3 beta- and steroid delta-isomerase 6)
- B2m (beta-2 microglobulin)
